Set: PMC5142752-npjgenmed201637-s1.doc-0-PIK3CA PIK3CA
Species: Homo sapiens
Database: Enrichr library Rummagene kinases
Study: PMC5142752
Set type: gene sets mined from supplementary tables of open-access papers
Resource: https://rummagene.com/

Genes (36):
- POLD1 (DNA polymerase delta 1, catalytic subunit)
- PTEN (phosphatase and tensin homolog)
- PIK3R2 (phosphoinositide-3-kinase regulatory subunit 2)
- PRDM1 (PR/SET domain 1)
- PRKAR1A (protein kinase cAMP-dependent type I regulatory subunit alpha)
- RUNX1 (RUNX family transcription factor 1)
- RBM10 (RNA binding motif protein 10)
- RET (ret proto-oncogene)
- RARA (retinoic acid receptor alpha)
- RNF43 (ring finger protein 43)
- RAF1 (Raf-1 proto-oncogene, serine/threonine kinase)
- SDHB (succinate dehydrogenase complex iron sulfur subunit B)
- SDHA (succinate dehydrogenase complex flavoprotein subunit A)
- SDHC (succinate dehydrogenase complex subunit C)
- PTPN11 (protein tyrosine phosphatase non-receptor type 11)
- RANBP2 (RAN binding protein 2)
- RUNX1T1 (RUNX1 partner transcriptional co-repressor 1)
- RAD51 (RAD51 recombinase)
- PMS2 (PMS1 homolog 2, mismatch repair system component)
- QKI (QKI, KH domain containing RNA binding)
- RB1 (RB transcriptional corepressor 1)
- PIK3CG (phosphatidylinositol-4,5-bisphosphate 3-kinase catalytic subunit gamma)
- PLCG2 (phospholipase C gamma 2)
- PTCH1 (patched 1)
- RPTOR (regulatory associated protein of MTOR complex 1)
- RAD50 (RAD50 double strand break repair protein)
- PPP2R1A (protein phosphatase 2 scaffold subunit Aalpha)
- PREX2 (phosphatidylinositol-3,4,5-trisphosphate dependent Rac exchange factor 2)
- PIK3R1 (phosphoinositide-3-kinase regulatory subunit 1)
- ROS1 (ROS proto-oncogene 1, receptor tyrosine kinase)
- PRKCI (protein kinase C iota)
- POLE (DNA polymerase epsilon, catalytic subunit)
- PIK3CB (phosphatidylinositol-4,5-bisphosphate 3-kinase catalytic subunit beta)
- PRKDC (protein kinase, DNA-activated, catalytic subunit)
- RAC1 (Rac family small GTPase 1)
- PRSS8 (serine protease 8)
